Organism: Saccharomyces cerevisiae S288C
Source: Saccharomyces Genome Database phenotype annotations

Genes whose perturbation gives this phenotype (1):
- SCH9 (serine/threonine protein kinase SCH9): conditional, classical genetics PMID:19684113

Phenotype: RNA accumulation: decreased (1-NM-PP1)
Parent terms: is a RNA accumulation: decreased
